positive regulation of osteoblast differentiation
Gallus gallus, Gene Ontology annotations

Any process that activates or increases the frequency, rate or extent of osteoblast differentiation.

Identifier: GO:0045669
Synonyms: up regulation of osteoblast differentiation; up-regulation of osteoblast differentiation; upregulation of osteoblast differentiation
Parent terms: is a positive regulation of cell differentiation; is a regulation of osteoblast differentiation
Regulates: positively regulates osteoblast differentiation
Aspect: biological process
Evidence codes: IBA biological aspect of ancestor; IDA direct assay; IEA electronic annotation; ISA sequence alignment

Genes annotated directly (6):
- ATRAID (all-trans retinoic acid induced differentiation factor): involved in, IBA
- ATVR1 (serine/threonine-protein kinase receptor): involved in, IEA; ISA PMID:10885742
- GDF10 (growth differentiation factor 10): involved in, IBA
- IHH (indian hedgehog): involved in, IDA PMID:9268735
- SHH (sonic hedgehog): involved in, IDA PMID:9268735
- TMEM119 (transmembrane protein 119): involved in, IBA

Genes annotated directly: involved in, IEA (34):
- FBXO5 (F-box protein 5)
- TF (transferrin (ovotransferrin))
- FZD1 (frizzled class receptor 1)
- LRP3 (LDL receptor related protein 3)
- CNR2 (cannabinoid receptor 2)
- WWTR1 (WW domain containing transcription regulator 1)
- BMPR1A (bone morphogenetic protein receptor type 1A)
- OXTR (oxytocin receptor)
- PRMT3 (protein arginine methyltransferase 3)
- ZHX3 (zinc fingers and homeoboxes 3)
- LRP5 (LDL receptor related protein 5)
- IGF1 (insulin like growth factor 1)
- FBN2 (fibrillin 2)
- BMP7 (bone morphogenetic protein 7)
- WDR63 (WD repeat domain 63)
- SUCO (SUN domain containing ossification factor)
- YAP1 (Yes associated protein 1)
- SMAD5 (SMAD family member 5)
- BMP4 (bone morphogenetic protein 4)
- RUNX2 (runt related transcription factor 2)
- PRKD1 (protein kinase D1)
- BMPR2 (bone morphogenetic protein receptor type 2)
- BMPR1B (bone morphogenetic protein receptor type 1B)
- FERMT2 (fermitin family member 2)
- NELL1 (neural EGFL like 1)
- WISP1 (WNT1 inducible signaling pathway protein 1)
- BMP6 (bone morphogenetic protein 6)
- DDR2 (discoidin domain receptor tyrosine kinase 2)
- SCUBE3 (signal peptide, CUB domain and EGF like domain containing 3)
- CYR61 (cysteine rich angiogenic inducer 61)
- IL6ST (interleukin 6 signal transducer)
- ILK (integrin linked kinase)
- FFAR4 (free fatty acid receptor 4)
- SOX11 (SRY-box 11)
